# biallelic

Organism: Homo sapiens
Source: Harmonizome dataset GeneRIF Biological Term Annotations
Set type: biological term
Association: gene-biological term associations from literature-supported statements describing functions of genes
Measurement: association by literature curation

Genes (125):
- GATA2 (GATA binding protein 2)
- SDHB (succinate dehydrogenase complex iron sulfur subunit B)
- WT1 (WT1 transcription factor)
- RAD51C (RAD51 paralog C)
- GJB6 (gap junction protein beta 6)
- MEST (mesoderm specific transcript)
- DUOXA2 (dual oxidase maturation factor 2)
- SERPINA1 (serpin family A member 1)
- ENPP1 (ectonucleotide pyrophosphatase/phosphodiesterase 1)
- UBE3A (ubiquitin protein ligase E3A)
- PLA2G5 (phospholipase A2 group V)
- SLC34A3 (solute carrier family 34 member 3)
- AR (androgen receptor)
- DUSP22 (dual specificity phosphatase 22)
- RTEL1 (regulator of telomere elongation helicase 1)
- GJB2 (gap junction protein beta 2)
- PPP1R9A (protein phosphatase 1 regulatory subunit 9A)
- KCNQ1OT1 (KCNQ1 opposite strand/antisense transcript 1)
- SMARCA4 (SWI/SNF related BAF chromatin remodeling complex subunit ATPase 4)
- DUOX2 (dual oxidase 2)
- HAX1 (HCLS1 associated protein X-1)
- BDNF (brain derived neurotrophic factor)
- MTOR (mechanistic target of rapamycin kinase)
- CDHR1 (cadherin related family member 1)
- SLC5A5 (solute carrier family 5 member 5)
- PLAGL1 (PLAG1 like zinc finger 1)
- SMAD4 (SMAD family member 4)
- SLX4 (SLX4 structure-specific endonuclease subunit)
- PDCD10 (programmed cell death 10)
- LMO2 (LIM domain only 2)
- CYP19A1 (cytochrome P450 family 19 subfamily A member 1)
- CYLD (CYLD lysine 63 deubiquitinase)
- PCNT (pericentrin)
- NEWENTRY
- NF1 (neurofibromin 1)
- SEMA3A (semaphorin 3A)
- CADM1 (cell adhesion molecule 1)
- PMS2 (PMS1 homolog 2, mismatch repair system component)
- IKZF1 (IKAROS family zinc finger 1)
- BRCA2 (BRCA2 DNA repair associated)
- LPL (lipoprotein lipase)
- CYP24A1 (cytochrome P450 family 24 subfamily A member 1)
- DHODH (dihydroorotate dehydrogenase (quinone))
- EZH2 (enhancer of zeste 2 polycomb repressive complex 2 subunit)
- FIG4 (FIG4 phosphoinositide 5-phosphatase)
- RB1 (RB transcriptional corepressor 1)
- JAK2 (Janus kinase 2)
- VPS45 (vacuolar protein sorting 45 homolog)
- SMN2 (survival of motor neuron 2, centromeric)
- COL18A1 (collagen type XVIII alpha 1 chain)
- ACVR2A (activin A receptor type 2A)
- PRODH (proline dehydrogenase 1)
- FHIT (fragile histidine triad diadenosine triphosphatase)
- G6PC3 (glucose-6-phosphatase catalytic subunit 3)
- PTEN (phosphatase and tensin homolog)
- DICER1 (dicer 1, ribonuclease III)
- TRIM37 (tripartite motif containing 37)
- MYSM1 (Myb like, SWIRM and MPN domains 1)
- CTNNA1 (catenin alpha 1)
- STXBP2 (syntaxin binding protein 2)
- HLA-E (major histocompatibility complex, class I, E)
- ARMC5 (armadillo repeat containing 5)
- LAMA1 (laminin subunit alpha 1)
- TRG (T cell receptor gamma locus)
- MSH6 (mutS homolog 6)
- H19 (H19 imprinted maternally expressed transcript)
- PWRN1 (Prader-Willi region non-protein coding RNA 1)
- GALNT3 (polypeptide N-acetylgalactosaminyltransferase 3)
- NF2 (NF2, moesin-ezrin-radixin like (MERLIN) tumor suppressor)
- TG (thyroglobulin)
- TSC2 (TSC complex subunit 2)
- TACR3 (tachykinin receptor 3)
- MSH2 (mutS homolog 2)
- LIG4 (DNA ligase 4)
- SDHA (succinate dehydrogenase complex flavoprotein subunit A)
- ETV6 (ETS variant transcription factor 6)
- MIR15A (microRNA 15a)
- EXT1 (exostosin glycosyltransferase 1)
- SLC29A3 (solute carrier family 29 member 3)
- CEBPA (CCAAT enhancer binding protein alpha)
- CCDC39 (coiled-coil domain 39 molecular ruler complex subunit)
- SLC6A4 (solute carrier family 6 member 4)
- UNC13D (unc-13 homolog D)
- RBCK1 (RANBP2-type and C3HC4-type zinc finger containing 1)
- B3GLCT (beta 3-glucosyltransferase)
- PRDM2 (PR/SET domain 2)
- NRXN1 (neurexin 1)
- BAP1 (BRCA1 associated deubiquitinase 1)
- RNU4ATAC (RNA, U4atac small nuclear)
- MLH1 (mutL homolog 1)
- MUTYH (mutY DNA glycosylase)
- AK2 (adenylate kinase 2)
- CTNNB1 (catenin beta 1)
- SDHC (succinate dehydrogenase complex subunit C)
- INSR (insulin receptor)
- BUB1B (BUB1 mitotic checkpoint serine/threonine kinase B)
- ATM (ATM serine/threonine kinase)
- EXT2 (exostosin glycosyltransferase 2)
- ATXN2 (ataxin 2)
- PRF1 (perforin 1)
- IGF1R (insulin like growth factor 1 receptor)
- SMARCB1 (SWI/SNF related BAF chromatin remodeling complex subunit B1)
- APC (APC regulator of Wnt signaling pathway)
- PROK2 (prokineticin 2)
- DOCK8 (dedicator of cytokinesis 8)
- PKD1 (polycystin 1, transient receptor potential channel interacting)
- HNF1A (HNF1 homeobox A)
- CTNNA3 (catenin alpha 3)
- ZFAT (zinc finger and AT-hook domain containing)
- PROKR2 (prokineticin receptor 2)
- LTBP2 (latent transforming growth factor beta binding protein 2)
- CCM2 (CCM2 scaffold protein)
- CCDC40 (coiled-coil domain 40 molecular ruler complex subunit)
- MIR16-1 (microRNA 16-1)
- KRIT1 (KRIT1 ankyrin repeat containing)
- TRAF3 (TNF receptor associated factor 3)
- PALB2 (partner and localizer of BRCA2)
- ABCG2 (ATP binding cassette subfamily G member 2 (JR blood group))
- SLC26A4 (solute carrier family 26 member 4)
- TSC1 (TSC complex subunit 1)
- BEST1 (bestrophin 1)
- LRIG2 (leucine rich repeats and immunoglobulin like domains 2)
- RSPH1 (radial spoke head component 1)
- PGM3 (phosphoglucomutase 3)
- SLC25A38 (solute carrier family 25 member 38)
